Organism: Homo sapiens
Source: Orphanet rare diseases and associated genes

Associated genes (4):
- KIT (KIT proto-oncogene, receptor tyrosine kinase): disease-causing somatic mutation(s)
- SRSF2 (serine and arginine rich splicing factor 2): disease-causing somatic mutation(s), PMID:25567135
- ASXL1 (ASXL transcriptional regulator 1): disease-causing somatic mutation(s), PMID:25567135
- TET2 (tet methylcytosine dioxygenase 2): disease-causing somatic mutation(s), PMID:25567135

Disease: Systemic mastocytosis with associated hematologic neoplasm
An advanced form of systemic mastocytosis (SM) characterized by the abnormal accumulation of neoplastic mast cells (MCs) in one or more extracutaneous organs, mainly the bone marrow, associated with another hematologic neoplasm of non MC nature.
Identifier: ORPHA:98849
Parent terms: is a Systemic mastocytosis
